Organism: Mus musculus
Source: MSigDB 2026.2.Mm, GO biological process

Members (18):
Creb1 Dpys Gabrb3 Gabrg2 Glra1 Glra2 Glra3 Gpr39 Grin2a Hvcn1 Kcnk3 Mt1 Mt2 Mt3 Mt4 Mtf1 P2rx4 Tspo

Gene set: GOBP_CELLULAR_RESPONSE_TO_ZINC_ION
cellular response to zinc ion
Exact source: GO:0071294
